# normal protein localization to cell tip during mitotic interphase

Organism: Schizosaccharomyces pombe
Source: PomBase single-locus phenotype annotations

A cell phenotype observed in the vegetative growth phase of the life cycle in which the localization of a protein to the cell tip is normal (i.e. indistinguishable from wild type) during interphase of the mitotic cell cycle.

Genes whose perturbation gives this phenotype (1):
- cdc15 (F-BAR domain protein Cdc15): cdc15deltaSH3 (partial_amino_acid_deletion, Not assayed or wild type, microscopy) PMID:31591131

Identifier: FYPO:0006635
Synonyms: normal protein localisation to cell tip during mitotic interphase; normal protein localization to cell end during mitotic interphase; normal protein localization to cell tip during mitotic interphase during vegetative growth
Parent terms: is a normal protein localization to cell tip during vegetative growth
